GO Molecular Function 2017
Homo sapiens, Enrichr library Enrichr Libraries Most Popular Genes

Set type: genes that appear most often in gene set libraries or data types
Resource: http://amp.pharm.mssm.edu/Enrichr

Genes (104):
ABCA1, ABL1, ACTN4, AGO2, AHR, APEX1, APOE, ATF2, ATF4, BHLHE40, BHLHE41, BLM, CALR, CLOCK, CREBBP, CTNNB1, DAB2IP, DDIT3, DDX11, DDX3X, DDX5, DHX36, EGFR, EP300, ESR1,
ESRRB, FMR1, FOXC1, FOXH1, GATA1, GATA3, GATA4, GRB2, GSK3B, HDAC1, HDAC4, HDAC6, HIF1A, HIP1, HMGA1, HMGA2, HMGB1, HMGB2, HSP90AA1, HSP90AB1, HSPA1A, IRS1, JUN, KDM1A, LCK,
LEF1, LRRK2, MACROH2A1, MED1, MEF2A, MEF2C, MSH2, MSH6, MYH9, MYOG, NKX3-1, NPM1, NR1H4, NSD1, PARK7, PDGFB, PINK1, PKD2, PPARA, PPARG, PPARGC1A, PRKN, PRMT2, RACK1, RAN,
RAPGEF2, RELA, RPS3, RXRA, SESTD1, SLC26A3, SMAD1, SMAD2, SMAD3, SMAD4, SMARCA4, SNCA, SP1, SRC, STAT3, STUB1, TAF1, TCF3, TDG, TFAP2A, TFAP2B, THBS1, TOP2A, TP53, TRIM28,
TRPV4, WRN, YY1, ZC3H12A
